Organism: Xenopus tropicalis
Source: Gene Ontology annotations
Aspect: biological process
Evidence codes: IBA biological aspect of ancestor; IEA electronic annotation

Genes annotated directly (2):
- decr2 (2,4-dienoyl-CoA reductase 2): acts upstream of or within, IEA
- pccb (propionyl-CoA carboxylase subunit beta): acts upstream of or within, IEA

Genes annotated directly: involved in, IBA (8):
acot7 acot8 faah faah.2 faah.3 lpin1 lpin2 lpin3

Further genes annotated to more specific terms (45):
hsd17b4 acat1 acox1 acad11 abcd1 hadha acoxl MGC147631 ehhadh acads acadvl acaa2 gcdh cpt2 abcd4 auh hadh decr1 abcd3 acadm acaa1 etfb eci2 hacl1 acadl
ech1 abcd2 acox3 eci3 cpt1al phyh eci1 adtrp abhd1 hadhb cpt1a cpt1b etfa echs1 acox2 abhd3 echdc2 echdc1 abhd2 LOC100495442

GO term: fatty acid catabolic process
The chemical reactions and pathways resulting in the breakdown of a fatty acid, any of the aliphatic monocarboxylic acids that can be liberated by hydrolysis from naturally occurring fats and oils. Fatty acids are predominantly straight-chain acids of 4 to 24 carbon atoms, which may be saturated or unsaturated; branched fatty acids and hydroxy fatty acids also occur, and very long chain acids of over 30 carbons are found in waxes.
Identifier: GO:0009062
Synonyms: fatty acid breakdown; fatty acid catabolism; fatty acid degradation
Parent terms: is a fatty acid metabolic process; is a lipid catabolic process; is a monocarboxylic acid catabolic process
Child terms with annotated genes: fatty acid alpha-oxidation (2); fatty acid beta-oxidation (38); short-chain fatty acid catabolic process (1); long-chain fatty acid catabolic process (3); very long-chain fatty acid catabolic process (4); medium-chain fatty acid catabolic process (4)
